Organism: Danio rerio
Source: Gene Ontology annotations
Aspect: biological process
Evidence codes: IEA electronic annotation

Genes annotated directly (2):
- rock2b (rho-associated, coiled-coil containing protein kinase 2b): involved in, IEA
- rock2a (rho-associated, coiled-coil containing protein kinase 2a): involved in, IEA

GO term: positive regulation of centrosome duplication
Any process that increases the frequency, rate or extent of centrosome duplication. Centrosome duplication is the replication of a centrosome, a structure comprised of a pair of centrioles and peri-centriolar material from which a microtubule spindle apparatus is organized.
Identifier: GO:0010825
Parent terms: is a regulation of centrosome duplication; is a positive regulation of cell cycle process
Regulates: positively regulates centrosome duplication
